axon terminus
Homo sapiens, Harmonizome dataset COMPARTMENTS Text-mining Protein Localization Evidence Scores

Terminal inflated portion of the axon, containing the specialized apparatus necessary to release neurotransmitters. The axon terminus is considered to be the whole region of thickening and the terminal button is a specialized region of it. (Gene Ontology, GO_0043679)

Set type: cellular component
Association: protein-cellular component associations from automated text-mining of biomedical literature
Measurement: association by text-mining

Genes (400):
TAC1, CALCA, NPS, TH, ACHE, CHAT, GAD2, MARCHF7, PVALB, SLC17A6, NPY, SLC17A7, SST, BCHE, CALB1, SYP, CNR1, VIP, SLC18A3, CALB2, TACR1, DBH, CCK, TRPV1, PDYN,
NTS, CRH, OPRM1, GAL, SLC6A1, KNG1, PNMT, NGF, SLC32A1, SLC17A8, GNRH1, TRH, POMC, SYN1, BDNF, GAD1, HTR1A, GABBR1, AVP, CHRNA4, SLC6A4, GPHN, COMT, GRIA1, HRH3,
TPH1, BCS1L, GAP43, GRIA4, P2RX3, HTR3A, BSN, HCRT, TRPA1, GRM7, GRIK1, GRM2, CARTPT, DNAH8, GDNF, SDF4, EHMT1, GRM1, TACR2, TRPM8, ABAT, REN, GJD2, RCVRN, NGFR,
SLC18A2, TRPC7, MGAM, TACR3, HCN1, SLC6A2, DRD2, GRM5, SCN8A, CDK20, FOS, OXT, SLC1A2, KCNA2, SYT1, INS, NTF3, MME, HTR1D, HTR1B, TAP1, HRH1, GDF5, CRHR1, GLS,
ADA, ACE, KCNA1, KCNA6, HCN2, ADCY2, GLS2, GRIN2A, GRP, DOK7, RELN, VAPA, CALM2, CALM3, CALM1, MAOB, MAOA, NCS1, VAMP1, GUCY2C, SYT2, GYPE, NPR1, NCAM1, HCN4,
GRIN2B, PRL, FAT1, UNC13A, GFPT1, DDC, NAPEPLD, PSENEN, ENO2, MUSK, STX1A, GHRH, DNAJC5, SNAP23, PNOC, SCG2, NT5E, ADORA1, RAPSN, PPP1R1B, NRTN, HTR1F, FAAH, ADM, PYY,
SCN3A, AANAT, ADRA2C, CA4, ADRA2A, SLC24A1, GRM6, NAT2, CNTF, GFAP, NSF, NDUFB11, PRSS12, SLC30A3, ALB, PENK, TPH2, OPRK1, SLC1A6, GRM4, PRNP, KARS1, VEZF1, UCN, IARS1,
LEP, NTF4, HCRTR1, SCN4A, RAB3A, EIF4G2, DECR1, ASIC2, CAMK2G, TECTA, HDC, FUT4, TRPV2, MSLNL, GCG, OXTR, RBFOX3, RAMP1, NPPA, PORCN, CACNA1A, BAG2, SYNPR, NLGN1, GOT1,
ACP3, SLC1A7, BAG1, STX1B, ADCYAP1, PRLH, VAMP2, GNAT3, RPIA, CHGA, NLGN2, UNC13B, CHRM2, GAST, GLUL, MAPT, KCNC1, MAP1B, CA13, ACLY, SLC8A1, HTR5A, CSAD, KCNA4, GRM8,
PLA2G1B, OPRL1, BASP1, GHRL, MSTO1, GOT2, CYP46A1, FBXO17, IGF1, EFNB3, CAMP, CTXN1, PSEN1, HS3ST2, SARS1, CACNA1B, ADRA1B, KRT79, SCN10A, GALP, AGRN, PPP1R9B, PYGB, PYGL, EPHB3,
PYGM, ADGRL2, SLC4A8, BTBD3, SOD2, SPAST, YME1L1, ABHD12, MAP2, KCNC2, MRGPRX2, DTNA, SCG5, IGSF8, PTPRB, PTN, CPLX4, ZSWIM2, ADAMTSL3, CTBP2, GLB1, CALCRL, SLC8A2, GALR3, TAC3,
P2RX7, ESR1, ADRA1A, ACSS2, PDE5A, CTNS, STOML1, ADORA2A, VIPR2, UTS2, DGKD, SSR3, PPP1R12A, TXLNB, VGF, ST8SIA2, HCN3, CAPNS1, ASIC3, PDSS1, TRIM37, CPLX1, KCNA7, SDC3, SERF1B,
SERF1A, CIRSR, GFRA3, ADAMTSL1, ANK2, EDNRA, CRHR2, PAK3, PNPLA6, FGF2, TNC, NOS1, ANK3, PPFIA3, MYBPC1, THY1, CDH2, MGLL, SNPH, SNAP91, SLC22A3, NPBWR2, ENTPD1, DLG3, TRPV3,
ARR3, SH3GL2, GRIA3, STXBP1, SYBU, SYT13, OPN4, NAT1, CACNA1F, IQSEC3, HLA-DOB, NFASC, TOE1, EPHA4, TRPM1, GLRA3, ABHD6, GPR162, POU4F1, RICTOR, IQSEC1, PPFIA1, GALR1, PPY, ENTPD2,
PTX4, SCGN, KCNQ4, CABP1, CPLX3, UNC13C, NETO1, ATOH7, SYT12, OPLAH, SLC24A4, SLC24A3, IQSEC2, SYT9, SYT5, SYT11, RGS11, KCNQ5, ANO2, ROBO3, ALDH1L1, MYLK, ASMT, DPEP1, STX4,
RGS7, CPSF4, DNM1, SHANK1, GJA8, NKX2-1, PRKAR2B, SYT3, RIMS1, ATP2B1, PANX1, RHOD, GJC1, ANO1, DAG1, NR0B1, HOMER1, OLIG2, GRIA2, SPX, SAG, RHO, TPRG1L, DNAJB1, MBP
